congenital disorder of deglycosylation 1
Saccharomyces cerevisiae S288C, Alliance of Genome Resources disease annotations

A carbohydrate metabolic disorder that is characterized by global developmental delay, hypotonia, abnormal involuntary movements, and alacrima or poor tear production and that has material basis in homozygous or compound heterozygous mutation in the NGLY1 gene on chromosome 3p24.

Identifier: DOID:0060728
Synonyms: CDDG; CDDG1; deficiency of N-glycanase 1; NGLY1-CDDG; NGLY1-deficiency; NGLY1-related condition
Parent terms: is a autosomal recessive disease; is a congenital disorder of deglycosylation
Evidence codes: IEA electronic annotation; ISS sequence or structural similarity

Associated genes (1):
- PNG1 (peptide-N4-(N-acetyl-beta-glucosaminyl)asparagine amidase): implicated via orthology, IEA based on NGLY1 (Hsa), Ngly1 (Rno), Pngl (Dme) | implicated, ISS based on NGLY1 (Hsa) PMID:25398991
